# CG3630

Organism: Drosophila melanogaster
Source: FlyEnrichr library GO Biological Process 2018
Set type: genes annotated to a Gene Ontology biological process

Genes (31):
alphaSnap, Arfip, Arp3, CG14712, CG31787, CG33298, emb, gammaSnap1, hth, l(2)gd1, Lis-1, lsn, Ntf-2r, Nup133, Nxt1, p115, Rab4, Rab5, Rab6, Rab7, Rab8, Rab9, Ras85D, RN-tre, Rph,
Sec13, Snx27, Tbc1d8-9, Vhl, Vps35, Vps36
